Organism: Schizosaccharomyces pombe
Source: PomBase single-locus phenotype annotations

Genes whose perturbation gives this phenotype (65):
- atg1801 (WD repeat-containing protein Atg1801): atg1801delta (deletion, cell growth assay) PMID:26628015
- atg6 (beclin family protein): atg6delta (deletion, cell growth assay) PMID:26628015
- bfr1 (plasma membrane brefeldin A efflux transporter Bfr1): bfr1+ (wild_type, Overexpression, cell growth assay) PMID:26628015
- bro1 (vacuolar protein-sorting protein): bro1delta (deletion, cell growth assay) PMID:26628015
- bud23 (S-adenosylmethionine-dependent methyltransferase): bud23delta (deletion, cell growth assay) PMID:26628015
- cbp1 (ARS-binding protein Cbp1): cbp1delta (deletion, cell growth assay) PMID:26628015
- ccr1 (NADPH--hemoprotein reductase): ccr1+ (wild_type, Overexpression, cell growth assay) PMID:32571823
- cmb1 (cytosine-mismatch-binding protein 1): cmb1delta (deletion, cell growth assay) PMID:26628015
- did4 (ESCRT-III subunit protein DID4): did4delta (deletion, cell growth assay) PMID:26628015; did4delta (deletion, cell growth assay) PMID:29856841
- dot2 (ESCRT-II subunit protein Dot2): dot2delta (deletion, cell growth assay) PMID:26628015; dot2delta (deletion, cell growth assay) PMID:29856841
- efm6 (methyltransferase): efm6delta (deletion, cell growth assay) PMID:26628015
- gcn5 (SAGA complex histone acetyltransferase catalytic subunit Gcn5): gcn5delta (deletion, cell growth assay) PMID:26628015
- ght6 (plasma membrane glucose/fructose:proton symporter Ght6): ght6delta (deletion, cell growth assay) PMID:26628015
- hip1 (histone chaperone Hip1): hip1delta (deletion, cell growth assay) PMID:26628015
- iph1 (metallopeptidase): iph1delta (deletion, cell growth assay) PMID:26628015
- iqw1 (WD repeat-containing protein): iqw1delta (deletion, cell growth assay) PMID:26628015
- ltv1 (ribosome biogenesis protein Ltv1): ltv1delta (deletion, cell growth assay) PMID:26628015
- mep33 (translation machinery associated protein Mep33): mep33delta (deletion, cell growth assay) PMID:26628015
- nth1 (DNA endonuclease III): nth1delta (deletion, cell growth assay) PMID:26628015
- ntu2 (membrane-tethered transcription factor): ntu2delta (deletion, cell growth assay) PMID:26628015
- pmc3 (mediator complex subunit Med27): pmc3delta (deletion, cell growth assay) PMID:26628015
- ppk33 (serine/threonine protein kinase Ppk33): ppk33delta (deletion, cell growth assay) PMID:26628015
- prt1 (transcription factor): prt1+ (wild_type, Overexpression, cell growth assay) PMID:26628015
- ptn1 (phosphatidylinositol-3,4,5-trisphosphate3-phosphatase Ptn1): ptn1delta (deletion, cell growth assay) PMID:26628015
- put2 (delta-1-pyrroline-5-carboxylate dehydrogenase): put2delta (deletion, cell growth assay) PMID:26628015
- qcr9 (ubiquinol--cytochrome-c reductase subunit 9): qcr9delta (deletion, cell growth assay) PMID:26628015
- rep1 (MBF transcription factor activator Rep1): rep1delta (deletion, cell growth assay) PMID:26628015
- rpl1101 (60S ribosomal protein uL5): rpl1101delta (deletion, cell growth assay) PMID:26628015
- rpl2001 (60S ribosomal protein eL20): rpl2001delta (deletion, cell growth assay) PMID:26628015
- rps002 (40S ribosomal protein S0B): rps002delta (deletion, cell growth assay) PMID:26628015
- rps1102 (40S ribosomal protein uS17): rps1102delta (deletion, cell growth assay) PMID:26628015
- rps1201 (40S ribosomal protein eS12): rps1201delta (deletion, cell growth assay) PMID:26628015
- rps1602 (40S ribosomal protein uS9): rps1602delta (deletion, cell growth assay) PMID:26628015
- rps1702 (40S ribosomal protein eS17): rps1702delta (deletion, cell growth assay) PMID:26628015
- rps23 (40S ribosomal protein uS12): rps23delta (deletion, cell growth assay) PMID:26628015
- rps2401 (40S ribosomal protein eS24): rps2401delta (deletion, cell growth assay) PMID:26628015
- rps2801 (40S ribosomal protein eS28): rps2801delta (deletion, cell growth assay) PMID:26628015
- rps3002 (40S ribosomal protein eS30): rps3002delta (deletion, cell growth assay) PMID:26628015
- rps502 (40S ribosomal protein uS7): rps502delta (deletion, cell growth assay) PMID:26628015
- rsa1 (ribosome assembly protein): rsa1delta (deletion, cell growth assay) PMID:26628015
- sal3 (karyopherin/importin beta family nuclear import signal receptor Sal3): sal3delta (deletion, cell growth assay) PMID:26628015
- sck1 (serine/threonine protein kinase S6K family Sck1): sck1delta (deletion, cell growth assay) PMID:26628015
- sds21 (serine/threonine protein phosphatase PP1 catalytic subunit Sds21): sds21delta (deletion, cell growth assay) PMID:26628015
- sgf11 (SAGA complex deubiquitinating submodule subunit Sgf11): sgf11delta (deletion, cell growth assay) PMID:26628015
- spa2 (GTPase-activating protein): spa2delta (deletion, cell growth assay) PMID:26628015
- SPOM_SPAC11D3.15 (ATP-hydrolizing 5-oxoprolinase): oxp1delta (deletion, cell growth assay) PMID:26628015
- SPOM_SPAC29B12.11C (WW domain-binding protein): SPAC29B12.11cdelta (deletion, cell growth assay) PMID:26628015
- SPOM_SPAP27G11.16 (uncharacterized protein): SPAP27G11.16delta (deletion, cell growth assay) PMID:26628015
- SPOM_SPAP8A3.07C (phospho-2-dehydro-3-deoxyheptonate aldolase): aro3delta (deletion, cell growth assay) PMID:26628015
- SPOM_SPBC19G7.04 (protein-DNA covalent cross-linking repair protein): SPBC19G7.04delta (deletion, cell growth assay) PMID:26628015
- SPOM_SPBPB10D8.07C (transporter): ssu4delta (deletion, cell growth assay) PMID:26628015
- spt8 (SAGA complex subunit Spt8): spt8delta (deletion, cell growth assay) PMID:26628015
- sst4 (ESCRT 0 complex subunit sst4): sst4delta (deletion, cell growth assay) PMID:26628015; sst4delta (deletion, cell growth assay) PMID:29856841
- tma23 (ribosome biogenesis protein): tma23delta (deletion, cell growth assay) PMID:26628015
- tre1 (Transferrin receptor-like protease Tre1): tre1delta (deletion, cell growth assay) PMID:26628015
- trm61 (tRNA (m1A) methyltransferase complex catalytic subunit Trm61): trm61delta (deletion, cell growth assay) PMID:26628015
- ubp3 (ubiquitin hydrolase Ubp3): ubp3delta (deletion, cell growth assay) PMID:26628015
- uge1 (UDP-glucose 4-epimerase Uge1): uge1delta (deletion, cell growth assay) PMID:26628015
- urk1 (uridine kinase/uracil phosphoribosyltransferase): urk1delta (deletion, cell growth assay) PMID:26628015
- vps20 (ESCRT-III subunit protein VPS20): vps20delta (deletion, cell growth assay) PMID:29856841
- vps25 (ESCRT-II subunit protein VPS25): vps25delta (deletion, cell growth assay) PMID:29856841
- vps32 (ESCRT-III subunit protein Vps32): vps32delta (deletion, cell growth assay) PMID:26628015; vps32delta (deletion, cell growth assay) PMID:29856841
- vps36 (ESCRT-II subunit protein VPS36): vps36delta (deletion, cell growth assay) PMID:29856841
- vps8 (WD repeat-containing protein Vps8): vps8delta (deletion, cell growth assay) PMID:26628015
- wsc1 (transmembrane receptor Wsc1): wsc1delta (deletion, cell growth assay) PMID:26628015

Phenotype: resistance to tamoxifen
An increased chemical resistance phenotype observed in the vegetative growth phase of the life cycle in which cells grow in the presence of a higher concentration of tamoxifen than normal.
Identifier: FYPO:0005253
Synonyms: resistance to tamoxifen during vegetative growth; resistant to tamoxifen
Parent terms: is a increased resistance to chemical during vegetative growth
